Organism: Homo sapiens
Source: Enrichr library lncHUB lncRNA Co-Expression
Set type: genes whose expression correlates most with the named gene across public RNA-seq samples
Resource: https://amp.pharm.mssm.edu/lnchub/

Genes (100):
- CDCA4 (cell division cycle associated 4)
- CFAP20DC (CFAP20 domain containing)
- COX7B2 (cytochrome c oxidase subunit 7B2)
- CPEB1 (cytoplasmic polyadenylation element binding protein 1)
- CSAG1 (chondrosarcoma associated gene 1)
- CSAG2 (CSAG family member 2)
- CSAG3 (CSAG family member 3)
- CTAG2 (cancer/testis antigen 2)
- DCAF4L2 (DDB1 and CUL4 associated factor 4 like 2)
- DCAF8L2 (DDB1 and CUL4 associated factor 8 like 2)
- DDX4 (DEAD-box helicase 4)
- DDX43 (DEAD-box helicase 43)
- DDX53 (DEAD-box helicase 53)
- DLGAP5 (DLG associated protein 5)
- EIF3B (eukaryotic translation initiation factor 3 subunit B)
- ELOVL6 (ELOVL fatty acid elongase 6)
- ERCC6L (ERCC excision repair 6 like DNA helicase)
- ERVW-1 (endogenous retrovirus group W member 1, envelope)
- EZHIP (EZH inhibitory protein)
- FAM124B (family with sequence similarity 124 member B)
- FAM133A (family with sequence similarity 133 member A)
- FBXO45 (F-box protein 45)
- FRRS1 (ferric chelate reductase 1)
- FSCN1 (fascin actin-bundling protein 1)
- GABRA3 (gamma-aminobutyric acid type A receptor subunit alpha3)
- GIP (gastric inhibitory polypeptide)
- GTSF1 (gametocyte specific factor 1)
- HDGFL1 (HDGF like 1)
- HERC5 (HECT and RLD domain containing E3 ubiquitin protein ligase 5)
- HIC2 (HIC ZBTB transcriptional repressor 2)
- HYAL4 (hyaluronidase 4)
- IQCF1 (IQ motif containing F1)
- KHDC3L (KH domain containing 3 like, subcortical maternal complex member)
- KNL1 (kinetochore scaffold 1)
- LRRC69 (leucine rich repeat containing 69)
- LUZP4 (leucine zipper protein 4)
- MAGEA1 (MAGE family member A1)
- MAGEA10 (MAGE family member A10)
- MAGEA11 (MAGE family member A11)
- MAGEA12 (MAGE family member A12)
- MAGEA2 (MAGE family member A2)
- MAGEA2B (MAGE family member A2B)
- MAGEA3 (MAGE family member A3)
- MAGEA6 (MAGE family member A6)
- MAGEB1 (MAGE family member B1)
- MAGEB2 (MAGE family member B2)
- MAGEB6 (MAGE family member B6)
- MAGEB6B (MAGE family member B6B)
- MAGEC1 (MAGE family member C1)
- MAGEC2 (MAGE family member C2)
- MAPK6 (mitogen-activated protein kinase 6)
- MYBL2 (MYB proto-oncogene like 2)
- NAA11 (N-alpha-acetyltransferase 11, NatA catalytic subunit)
- NANOS3 (nanos C2HC-type zinc finger 3)
- NLRP9 (NLR family pyrin domain containing 9)
- NR6A1 (nuclear receptor subfamily 6 group A member 1)
- OR51B5 (olfactory receptor family 51 subfamily B member 5)
- OR8A1 (olfactory receptor family 8 subfamily A member 1)
- OR8G1 (olfactory receptor family 8 subfamily G member 1)
- OR8G5 (olfactory receptor family 8 subfamily G member 5)
- PAGE2 (PAGE family member 2)
- PAGE2B (PAGE family member 2B)
- PAGE5 (PAGE family member 5)
- PDPN (podoplanin)
- PEDS1 (plasmanylethanolamine desaturase 1)
- PHF13 (PHD finger protein 13)
- PHTF2 (putative homeodomain transcription factor 2)
- PIWIL2 (piwi like RNA-mediated gene silencing 2)
- PPP4R3C (protein phosphatase 4 regulatory subunit 3C)
- PTPN12 (protein tyrosine phosphatase non-receptor type 12)
- RAD51 (RAD51 recombinase)
- RAMACL (RNA guanine-7 methyltransferase activating subunit like)
- RBMXL2 (RBMX like 2)
- REDIC1 (regulator of DNA class I crossover intermediates 1)
- RFPL4B (ret finger protein like 4B)
- RNF17 (ring finger protein 17)
- RPL10L (ribosomal protein L10 like)
- SHCBP1 (SHC binding and spindle associated 1)
- SLCO6A1 (solute carrier organic anion transporter family member 6A1)
- SNAPC1 (small nuclear RNA activating complex polypeptide 1)
- SOX15 (SRY-box transcription factor 15)
- SPATA22 (spermatogenesis associated 22)
- SPMIP9 (sperm microtubule inner protein 9)
- SSX1 (SSX family member 1)
- TBPL2 (TATA-box binding protein like 2)
- TCL1B (TCL1 family AKT coactivator B)
- TGIF2LX (TGFB induced factor homeobox 2 like X-linked)
- TGIF2LY (TGFB induced factor homeobox 2 like Y-linked)
- TPTE (transmembrane phosphatase with tensin homology)
- TTPAL (alpha tocopherol transfer protein like)
- WDCP (WD repeat and coiled coil containing)
- WDHD1 (WD repeat and HMG-box DNA binding protein 1)
- WDR53 (WD repeat domain 53)
- WDR62 (WD repeat domain 62)
- ZAN (zonadhesin)
- ZNF200 (zinc finger protein 200)
- ZNF705D (zinc finger protein 705D)
- ZNF716 (zinc finger protein 716)
- ZNF729 (zinc finger protein 729)
- ZNF99 (zinc finger protein 99)

Gene set: LINC02377
